TGFB2 (Homo sapiens): relations recorded in MSigDB transcription factor motif sets

TGFB2 has its expression controlled by ARNT; CEBPA; E4F1; FOXD3; FOXJ2; FOXL1; FOXO4; GATA1; LEF1; MAX; MAZ; MECOM; MYC; REPIN1; SMAD3; TCF12; ZEB1.